Gene set: TG(18:3(6Z,9Z,12Z)/20:1(11Z)/20:2n6)
Species: Homo sapiens
Database: Harmonizome dataset HMDB Metabolites of Enzymes
Link: http://www.hmdb.ca/metabolites/HMDB53000
Set type: metabolite
Association: protein-metabolite associations by manual literature curation
Measurement: association by literature curation

Genes (34):
- APOB (apolipoprotein B)
- CETP (cholesteryl ester transfer protein)
- SLC27A1 (solute carrier family 27 member 1)
- PNLIPRP1 (pancreatic lipase related protein 1)
- LIPG (lipase G, endothelial type)
- P4HB (prolyl 4-hydroxylase subunit beta)
- APOA4 (apolipoprotein A4)
- PNLIPRP2 (pancreatic lipase related protein 2 (gene/pseudogene))
- PNLIP (pancreatic lipase)
- CPT2 (carnitine palmitoyltransferase 2)
- CES1 (carboxylesterase 1)
- DGAT2 (diacylglycerol O-acyltransferase 2)
- PNPLA3 (patatin like domain 3, 1-acylglycerol-3-phosphate O-acyltransferase)
- LIPE (lipase E, hormone sensitive type)
- DGAT1 (diacylglycerol O-acyltransferase 1)
- APOA1 (apolipoprotein A1)
- LPL (lipoprotein lipase)
- APOA5 (apolipoprotein A5)
- PLB1 (phospholipase B1)
- PNPLA4 (patatin like domain 4, phospholipase and triacylglycerol lipase)
- LIPC (lipase C, hepatic type)
- LIPF (lipase F, gastric type)
- MTTP (microsomal triglyceride transfer protein)
- CPT1A (carnitine palmitoyltransferase 1A)
- MGLL (monoglyceride lipase)
- CPT1B (carnitine palmitoyltransferase 1B)
- MOGAT2 (monoacylglycerol O-acyltransferase 2)
- MOGAT3 (monoacylglycerol O-acyltransferase 3)
- APOC3 (apolipoprotein C3)
- APOE (apolipoprotein E)
- CEL (carboxyl ester lipase)
- CD36 (CD36 molecule (CD36 blood group))
- MOGAT1 (monoacylglycerol O-acyltransferase 1)
- LIPA (lipase A, lysosomal acid type)
